Organism: Macaca mulatta
Source: Gene Ontology annotations
Aspect: biological process
Evidence codes: IBA biological aspect of ancestor

Genes annotated directly (2):
- EXOSC10 (exosome component 10): involved in, IBA
- ZCCHC7 (zinc finger CCHC-type containing 7): involved in, IBA

GO term: nuclear polyadenylation-dependent CUT catabolic process
The chemical reactions and pathways occurring in the nucleus and resulting in the breakdown of a cryptic unstable transcript (CUT), initiated by the enzymatic addition of a sequence of adenylyl residues (polyadenylation) at the 3' end the target CUT.
Identifier: GO:0071039
Parent terms: is a nuclear RNA surveillance; is a CUT catabolic process
